# tRNA import into mitochondrion

Organism: Homo sapiens
Source: Gene Ontology annotations
Aspect: biological process
Evidence codes: IBA biological aspect of ancestor

The process in which a tRNA is transported from the cytosol into the mitochondrial matrix.

Genes annotated directly (2):
- TOMM20 (translocase of outer mitochondrial membrane 20): involved in, IBA
- TOMM20L (translocase of outer mitochondrial membrane 20 like): involved in, IBA

Identifier: GO:0016031
Synonyms: cytoplasmic tRNA import into mitochondria; cytoplasmic tRNA transport into mitochondrion; cytoplasmic tRNA, mitochondrial import
Parent terms: is a RNA import into mitochondrion; is a tRNA transport
